# ciliary transition zone

Organism: Sus scrofa
Source: Gene Ontology annotations
Aspect: cellular component
Evidence codes: IBA biological aspect of ancestor; IEA electronic annotation

A region of the cilium between the basal body and proximal segment that is characterized by Y-shaped assemblages that connect axonemal microtubules to the ciliary membrane. The ciliary transition zone appears to function as a gate that controls ciliary membrane composition and separates the cytosol from the ciliary plasm.

Genes annotated directly (3):
- KIFAP3 (kinesin associated protein 3): is active in, IBA
- CIBAR2 (CBY1 interacting BAR domain containing 2): is active in, IBA
- NPHP1 (nephrocystin 1): is active in, IBA

Genes annotated directly: located in, IEA (24):
ACADS, B9D1, BBS2, BBS4, BBS9, CC2D2A, CEP131, CETN3, CFAP36, CFAP53, DYNC2LI1, GRIN2B, IFT122, IFT54, INTU, MACIR, MKS1, PCM1, ROPN1L, RPGRIP1L, TCTN1, TCTN2, TMEM107, TULP3

Genes annotated directly: is active in, IBA | located in, IEA (9):
TMEM237, CEP290, CPLANE2, TMEM17, TMEM231, CPLANE1, TMEM216, CCSAP, LOC102166225

Further genes annotated to more specific terms (25):
- ARL3 (ADP ribosylation factor like GTPase 3)
- B9D2 (B9 domain containing 2)
- CETN2 (centrin 2)
- CFAP410 (cilia and flagella associated protein 410)
- DCLK2 (doublecortin like kinase 2)
- FAM161A (FAM161 centrosomal protein A)
- GNAT1 (G protein subunit alpha transducin 1)
- IFT20 (intraflagellar transport 20)
- IFT52 (intraflagellar transport 52)
- IFT57 (intraflagellar transport 57)
- IQCB1 (IQ motif containing B1)
- KCTD10 (potassium channel tetramerization domain containing 10)
- LCA5 (lebercilin LCA5)
- MYO7A (myosin VIIA)
- RP1
- RPGRIP1 (RPGR interacting protein 1)
- SPATA7 (spermatogenesis associated 7)
- SPTBN5 (spectrin beta, non-erythrocytic 5)
- TBCC (tubulin folding cofactor C)
- TMEM67 (transmembrane protein 67)
- TOPORS (TOP1 binding arginine/serine rich protein, E3 ubiquitin ligase)
- TSGA10IP (testis specific 10 interacting protein)
- USH1G (USH1 protein network component sans)
- WDR19 (WD repeat domain 19)
- WHRN (whirlin)

Identifier: GO:0035869
Synonyms: cilial transition zone; cilium transition zone
Parent terms: is a cellular anatomical structure; part of cilium
Child terms with annotated genes: photoreceptor connecting cilium (25); MKS complex (12)
